Organism: Homo sapiens
Source: miEAA, GO Annotations indirect mature

microRNAs (26):
hsa-miR-23a-3p hsa-miR-218-5p hsa-miR-484 hsa-miR-615-3p hsa-miR-200c-3p hsa-miR-23b-3p hsa-miR-9-5p hsa-miR-7-5p hsa-miR-1-3p hsa-miR-221-3p hsa-miR-155-5p hsa-miR-92a-3p hsa-miR-16-5p hsa-let-7b-5p hsa-miR-324-5p hsa-miR-222-3p hsa-miR-193b-3p hsa-miR-149-5p hsa-miR-92b-3p hsa-miR-26b-5p hsa-miR-378a-3p hsa-miR-124-3p hsa-miR-331-3p hsa-miR-196a-5p hsa-miR-20a-5p
hsa-miR-31-5p

microRNA set: adenylate cyclase-inhibiting dopamine receptor signaling pathway (GO:0007195)
